# TG(20:3n6/18:4(6Z,9Z,12Z,15Z)/18:4(6Z,9Z,12Z,15Z))

Organism: Homo sapiens
Source: Harmonizome dataset HMDB Metabolites of Enzymes
Set type: metabolite
Association: protein-metabolite associations by manual literature curation
Measurement: association by literature curation

Genes (34):
- APOA1 (apolipoprotein A1)
- APOA4 (apolipoprotein A4)
- APOA5 (apolipoprotein A5)
- APOB (apolipoprotein B)
- APOC3 (apolipoprotein C3)
- APOE (apolipoprotein E)
- CD36 (CD36 molecule (CD36 blood group))
- CEL (carboxyl ester lipase)
- CES1 (carboxylesterase 1)
- CETP (cholesteryl ester transfer protein)
- CPT1A (carnitine palmitoyltransferase 1A)
- CPT1B (carnitine palmitoyltransferase 1B)
- CPT2 (carnitine palmitoyltransferase 2)
- DGAT1 (diacylglycerol O-acyltransferase 1)
- DGAT2 (diacylglycerol O-acyltransferase 2)
- LIPA (lipase A, lysosomal acid type)
- LIPC (lipase C, hepatic type)
- LIPE (lipase E, hormone sensitive type)
- LIPF (lipase F, gastric type)
- LIPG (lipase G, endothelial type)
- LPL (lipoprotein lipase)
- MGLL (monoglyceride lipase)
- MOGAT1 (monoacylglycerol O-acyltransferase 1)
- MOGAT2 (monoacylglycerol O-acyltransferase 2)
- MOGAT3 (monoacylglycerol O-acyltransferase 3)
- MTTP (microsomal triglyceride transfer protein)
- P4HB (prolyl 4-hydroxylase subunit beta)
- PLB1 (phospholipase B1)
- PNLIP (pancreatic lipase)
- PNLIPRP1 (pancreatic lipase related protein 1)
- PNLIPRP2 (pancreatic lipase related protein 2 (gene/pseudogene))
- PNPLA3 (patatin like domain 3, 1-acylglycerol-3-phosphate O-acyltransferase)
- PNPLA4 (patatin like domain 4, phospholipase and triacylglycerol lipase)
- SLC27A1 (solute carrier family 27 member 1)

Link: http://www.hmdb.ca/metabolites/HMDB53947
